# VEZF1 (vascular endothelial zinc finger 1) (part 2 of 2)

Organism: Homo sapiens
Source: TFLink, small- and large-scale evidence

Targets, continued:
MRPS28 MRPS31 MRPS33 MRPS35 MRPS5 MRPS7 MRTFA MSANTD2 MSANTD3 MSANTD4 MSH2 MSH3 MSH5 MSH6 MSI1 MSI2 MSL1 MSL2 MSL3 MSLNL MSMP MSN MSRB1 MSRB2 MST1R
MSTO1 MSX2 MT1E MT1X MTA2 MTA3 MTAP MTARC2 MTBP MTCH1 MTCL1 MTCL2 MTCP1 MTERF1 MTERF2 MTERF4 MTF1 MTF2 MTFMT MTFR1L MTG1 MTG2 MTHFD1 MTHFD1L MTHFD2L
MTHFR MTHFS MTHFSD MTLN MTM1 MTMR11 MTMR14 MTMR2 MTMR4 MTMR8 MTOR MTPAP MTRES1 MTRF1 MTRF1L MTRFR MTRNR2L8 MTSS2 MTTP MTURN MTX2 MUC1 MUC13 MUL1 MUS81
MVB12A MVD MX1 MX2 MXD1 MXD3 MXI1 MXRA7 MXRA8 MYADM MYBL1 MYBPC1 MYBPHL MYC MYCBP2 MYCL MYCN MYD88 MYEOV MYH10 MYH7B MYH9 MYL11 MYL12A MYL3
MYL4 MYL5 MYL6 MYL6B MYL9 MYLK MYNN MYO15A MYO15B MYO16 MYO18A MYO18B MYO19 MYO1E MYO1F MYO5A MYO5C MYO7A MYO9A MYO9B MYOF MYOM3 MYORG MYPOP MYRF
MYSM1 MZF1 MZT1 MZT2A MZT2B N4BP2L2 N4BP3 NAA10 NAA11 NAA15 NAA35 NAA38 NAA40 NAA50 NAA60 NAA80 NAAA NAB1 NAB2 NABP1 NABP2 NACAD NACC1 NADK NAF1
NAGA NAGK NAGLU NAIF1 NALF1 NAMPT NANS NAP1L1 NAP1L4 NAPA NAPB NAPRT NARF NARS1 NARS2 NAT9 NATD1 NAV2 NAXE NBEA NBEAL1 NBN NBPF1 NBR1 NCAM2
NCAPD2 NCAPD3 NCAPG NCAPG2 NCAPH2 NCBP2 NCBP2AS2 NCDN NCK1 NCK2 NCKAP5L NCLN NCOA1 NCOA2 NCOA3 NCOA4 NCOA7 NCOR1 NCOR2 NCR3LG1 NCS1 NCSTN NDC1 NDEL1 NDN
NDRG1 NDRG2 NDRG3 NDST2 NDUFA10 NDUFA11 NDUFA13 NDUFA2 NDUFA6 NDUFA9 NDUFAF1 NDUFAF2 NDUFAF3 NDUFAF4 NDUFAF6 NDUFB2 NDUFC1 NDUFC2 NDUFS1 NDUFS2 NDUFS3 NDUFS4 NDUFS6 NDUFS8 NDUFV1
NDUFV3 NEBL NECAP1 NECTIN2 NECTIN3 NEDD1 NEDD4 NEDD4L NEDD8 NEDD8-MDP1 NEIL1 NEK11 NEK2 NEK5 NEK8 NELFA NELFE NELL2 NEMF NEMP2 NEO1 NES NET1 NEURL1 NEURL1B
NEURL2 NEURL4 NEXN NF2 NFASC NFATC1 NFATC2 NFATC3 NFATC4 NFE2 NFE2L1 NFE2L2 NFE2L3 NFIA NFIB NFIC NFIX NFKB1 NFKB2 NFKBIA NFKBIB NFKBID NFKBIE NFKBIZ NFRKB
NFS1 NFX1 NFXL1 NFYC NGDN NGFR NGRN NHEJ1 NHERF2 NHLH1 NHLRC2 NHLRC3 NHP2 NHS NHSL1 NIBAN1 NIBAN2 NICN1 NIFK NIPA1 NIPA2 NIPAL1 NIPAL3 NIPBL NIPSNAP2
NIPSNAP3B NISCH NIT1 NIT2 NKAIN1 NKAPD1 NKIRAS1 NKRF NKTR NKX6-1 NLGN1 NLGN2 NLN NLRC5 NLRP12 NLRP14 NLRP2 NLRP7 NLRX1 NME3 NME4 NME9 NMI NMNAT1 NMNAT3
NMRK1 NMT1 NMT2 NMU NMUR1 NNT NOAZFP NOC4L NOD1 NOL11 NOL3 NOL4L NOL6 NOL9 NOLC1 NOM1 NOP10 NOP14 NOP16 NOP2 NOP53 NOP9 NOS1AP NOS3 NOSIP
NOTCH1 NOTUM NOXA1 NOXO1 NPAS1 NPAT NPC1 NPEPPS NPHP1 NPLOC4 NPM1 NPRL2 NPRL3 NPTN NPTX1 NPTXR NQO2 NR1D1 NR1H2 NR1H3 NR2C1 NR2C2 NR2F1 NR2F2 NR2F6
NR3C2 NR4A1 NR4A2 NR4A3 NR5A2 NRAS NRBF2 NRBP1 NRDC NRG4 NRIP1 NRL NRM NRP1 NRSN2 NSA2 NSD2 NSFL1C NSG2 NSL1 NSMAF NSMCE3 NSMF NSRP1 NSUN3
NSUN6 NT5C NT5C1A NT5C3A NT5C3B NT5DC2 NTAQ1 NTHL1 NTPCR NTRK1 NUB1 NUBP1 NUCB1 NUCB2 NUCKS1 NUDCD1 NUDCD3 NUDT1 NUDT12 NUDT2 NUDT3 NUDT4 NUDT4B NUDT5 NUDT9
NUMA1 NUMB NUMBL NUP107 NUP133 NUP153 NUP155 NUP160 NUP205 NUP210 NUP37 NUP42 NUP43 NUP54 NUP85 NUP93 NUP98 NUTF2 NUTM1 NVL NXN NXPE3 NXPH4 NXT1 NXT2
NYAP1 OAS1 OASL OAZ1 OAZ2 OCA2 OCIAD1 OCIAD2 OCLN ODAD1 ODAD3 ODAD4 ODC1 ODF2 ODF2L ODR4 OGA OGDH OGFOD2 OGFR OGG1 OGT OLA1 OLFM1 OLFM2
OPA1 OPA3 OPN3 ORAI2 ORC1 ORC3 ORC4 ORC6 ORMDL1 ORMDL2 ORMDL3 OS9 OSBP OSBP2 OSBPL10 OSBPL11 OSBPL3 OSBPL6 OSBPL7 OSBPL8 OSBPL9 OSCAR OSCP1 OSER1 OSGEP
OSGIN1 OSGIN2 OSMR OSR2 OST4 OSTF1 OTOP2 OTUD3 OTUD4 OTUD5 OTUD7A OTUD7B OTULINL OTX1 OVCA2 OXA1L OXR1 OXSR1 P2RX1 P2RX5 P2RX6 P3H4 P4HA2 P4HA3 P4HB
P4HTM PA2G4 PAAF1 PAAT PABPC1 PABPN1 PACC1 PACRG PACSIN1 PADI4 PAFAH1B1 PAFAH1B3 PAFAH2 PAG1 PAGR1 PAH PAICS PAIP1 PAIP2 PAK1 PAK1IP1 PALB2 PALD1 PALLD PALM
PALM2AKAP2 PALM3 PALS2 PAN2 PAN3 PANK1 PANK2 PANK3 PANK4 PANO1 PAQR3 PAQR4 PAQR5 PARD3 PARD6A PARD6B PARD6G PARK7 PARL PARN PARP1 PARP10 PARP11 PARP16 PARP2
PARP4 PARP6 PARP9 PARPBP PARS2 PASK PATJ PATZ1 PAX6 PAX9 PAXBP1 PBLD PBX1 PBX2 PC PCBP1 PCBP2 PCBP3 PCBP4 PCDH10 PCDH9 PCED1B PCF11 PCGF1 PCGF2
PCGF3 PCGF5 PCID2 PCK1 PCK2 PCLAF PCM1 PCMT1 PCNA PCNP PCNT PCNX1 PCNX2 PCNX3 PCNX4 PCOLCE PCSK4 PCSK5 PCSK6 PCSK7 PCSK9 PCTP PCYOX1 PCYOX1L PCYT2
PDAP1 PDCD1 PDCD11 PDCD6 PDCD6IP PDCD7 PDCL PDE12 PDE1B PDE2A PDE4A PDE4C PDE6D PDE8A PDGFA PDGFRB PDHA1 PDHB PDHX PDIA2 PDIA3 PDIA4 PDIA5 PDIK1L PDK3
PDLIM5 PDLIM7 PDP1 PDP2 PDPK1 PDPR PDRG1 PDS5A PDXDC1 PDXK PDXP PDZD2 PDZD7 PEA15 PEAK1 PEAK3 PEBP1 PECAM1 PECR PEF1 PEG10 PELI2 PELO PELP1 PEMT
PEPD PER1 PER3 PERM1 PERP PES1 PEX1 PEX11B PEX11G PEX12 PEX13 PEX19 PEX39 PEX5 PFDN1 PFDN2 PFDN4 PFDN6 PFKFB2 PFKFB3 PFKFB4 PFKM PFN1 PGA3 PGAM5
PGAP2 PGAP3 PGAP4 PGAP6 PGD PGLS PGM2 PGM2L1 PGP PGRMC2 PHACTR1 PHACTR2 PHACTR4 PHAF1 PHAX PHB1 PHB2 PHC1 PHC2 PHC3 PHETA1 PHF1 PHF10 PHF12 PHF13
PHF14 PHF19 PHF21A PHF23 PHF3 PHF6 PHF7 PHF8 PHGDH PHIP PHLDA1 PHLDB1 PHLPP1 PHPT1 PHTF1 PHTF2 PHYH PHYHIP PI16 PI4K2B PIAS2 PIAS3 PIAS4 PIBF1 PICALM
PICK1 PIDD1 PIERCE2 PIGA PIGB PIGBOS1 PIGC PIGF PIGH PIGL PIGM PIGN PIGO PIGP PIGU PIGV PIGW PIH1D1 PIH1D2 PIK3AP1 PIK3C2B PIK3CA PIK3CD PIK3R1 PIK3R3
PIK3R4 PIM1 PIM2 PIM3 PIMREG PIN4 PINK1 PIP4K2A PIP4K2B PIP4P1 PIP4P2 PIPOX PIR PISD PITHD1 PITPNB PITPNC1 PITPNM1 PITPNM3 PITRM1 PITX1 PIWIL4 PJA1 PJA2 PJVK
PKD1 PKD2 PKDCC PKM PKMYT1 PKN1 PKN2 PKNOX1 PKNOX2 PKP2 PKP3 PLA2G12A PLA2G15 PLA2G4B PLA2G6 PLA2R1 PLAAT3 PLAAT5 PLAC8 PLAG1 PLAGL1 PLAGL2 PLAT PLAU PLAUR
PLBD1 PLBD2 PLCB1 PLCB2 PLCD1 PLCG2 PLCH1 PLCL1 PLCL2 PLCXD1 PLCXD2 PLD1 PLD2 PLD3 PLEC PLEKHA3 PLEKHA4 PLEKHA5 PLEKHA6 PLEKHA7 PLEKHA8 PLEKHB1 PLEKHB2 PLEKHF2 PLEKHG3
PLEKHG4 PLEKHH1 PLEKHH3 PLEKHJ1 PLEKHN1 PLEKHO2 PLIN2 PLIN3 PLIN5 PLK1 PLOD3 PLPBP PLPP1 PLPPR2 PLRG1 PLS1 PLSCR2 PLSCR4 PLTP PLVAP PLXDC1 PLXNA2 PLXNB2 PLXNB3 PLXND1
PMAIP1 PMEL PMEPA1 PMF1 PML PMM1 PMM2 PMP22 PMPCA PMS1 PMS2 PNCK PNISR PNKD PNMA1 PNMA3 PNMA8B PNO1 PNP PNPLA1 PNPLA2 PNPLA3 PNPLA6 PNPLA8 PNRC1
POC1A POC1B POC1B-GALNT4 PODNL1 PODXL POFUT1 POFUT2 POGLUT1 POGLUT3 POGZ POLA1 POLB POLD1 POLD2 POLD3 POLD4 POLDIP3 POLE2 POLE3 POLG POLG2 POLK POLM POLN POLR1A
POLR1B POLR1C POLR1D POLR1G POLR2A POLR2C POLR2D POLR2E POLR2G POLR2H POLR2I POLR2J POLR2J2 POLR2J3 POLR2M POLR3A POLR3E POLR3G POLR3GL POLR3H POMGNT1 POMP POMT1 POMT2 PON2
POP1 POP5 POP7 POPDC2 POR POU2AF1 POU2F1 POU2F2 POU3F1 POU3F2 POU6F1 PPA1 PPA2 PPAN PPARD PPAT PPDPF PPFIA1 PPFIA3 PPFIA4 PPFIBP1 PPIA PPIC PPID PPIE
PPIG PPIL2 PPIL4 PPIP5K2 PPM1A PPM1B PPM1D PPM1E PPM1G PPM1J PPM1K PPM1M PPM1N PPME1 PPP1CA PPP1CC PPP1R10 PPP1R11 PPP1R12A PPP1R12B PPP1R12C PPP1R13L PPP1R14B PPP1R14C PPP1R15A
PPP1R15B PPP1R16A PPP1R18 PPP1R2 PPP1R21 PPP1R35 PPP1R37 PPP1R3B PPP1R3D PPP1R3E PPP1R3F PPP1R7 PPP1R8 PPP1R9B PPP2CA PPP2R1A PPP2R2A PPP2R2D PPP2R3B PPP2R3C PPP2R5B PPP2R5C PPP2R5D PPP2R5E PPP3CC
PPP3R1 PPP4R1 PPP4R2 PPP4R3A PPP4R3B PPP4R4 PPP5D1P PPP6C PPP6R1 PPP6R3 PPT2 PPTC7 PRAME PRC1 PRCC PRDM1 PRDM10 PRDM11 PRDM15 PRDM8 PRDX1 PRDX2 PRDX3 PRDX4 PRDX6
PRELID1 PRELID2 PRELID3B PREP PREPL PREX1 PRH1 PRICKLE4 PRIM1 PRIM2 PRIMA1 PRKAA1 PRKACA PRKACB PRKAG2 PRKAR1A PRKAR2A PRKAR2B PRKCB PRKCD PRKCE PRKCG PRKCH PRKCI PRKCQ
PRKCSH PRKCZ PRKD1 PRKD2 PRKD3 PRKDC PRKN PRKRA PRKRIP1 PRMT1 PRMT2 PRMT2IP PRMT9 PRNP PROCA1 PROCR PRORP PROS1 PROSER1 PROSER3 PRPF18 PRPF31 PRPF38A PRPF39 PRPF4
PRPF40B PRPF6 PRPSAP1 PRPSAP2 PRR11 PRR12 PRR13 PRR14 PRR14L PRR15 PRR34 PRR4 PRR5 PRR5L PRR7 PRRC2A PRRC2B PRRG1 PRRG2 PRRT1 PRRT2 PRSS21 PRSS23 PRSS27 PRSS45P
PRSS50 PRUNE1 PRUNE2 PRXL2C PSAP PSAT1 PSCA PSD PSD2 PSD4 PSENEN PSIP1 PSMA1 PSMA4 PSMA6 PSMA7 PSMB1 PSMB10 PSMB5 PSMB6 PSMB7 PSMB9 PSMC2 PSMC3 PSMC3IP
PSMC5 PSMC6 PSMD13 PSMD2 PSMD3 PSMD4 PSMD5 PSMD7 PSMD8 PSMD9 PSME1 PSME2 PSME3IP1 PSMF1 PSMG3 PSMG4 PSPH PSRC1 PSTK PTBP1 PTBP3 PTCD1 PTCD2 PTCD3 PTCH1
PTCH2 PTEN PTGDR2 PTGDS PTGER4 PTGES2 PTGES3 PTGES3L PTGFRN PTGR2 PTGR3 PTGS1 PTH1R PTHLH PTK2B PTK6 PTK7 PTMA PTMS PTP4A2 PTPA PTPN11 PTPN12 PTPN18 PTPN21
PTPN23 PTPN4 PTPN6 PTPN9 PTPRB PTPRE PTPRG PTPRH PTPRJ PTPRN2 PTPRO PTPRS PTPRU PTRH1 PTRH2 PTRHD1 PUDP PUF60 PUM1 PUM2 PURA PURB PUS1 PUS10 PUSL1
PVR PWP1 PWWP2A PWWP3A PXDC1 PXK PXN PXT1 PXYLP1 PYCR1 PYCR2 PYCR3 PYGB PYGL PYGM PYM1 PYROXD1 PYROXD2 PYURF QARS1 QDPR QKI QPCT QRICH1 QRSL1
QSER1 QSOX1 QSOX2 R3HCC1 R3HDM2 RAB10 RAB11A RAB11B RAB11FIP1 RAB11FIP2 RAB11FIP3 RAB11FIP4 RAB12 RAB14 RAB15 RAB1A RAB22A RAB23 RAB24 RAB26 RAB27A RAB28 RAB2B RAB30 RAB35
RAB39A RAB3A RAB3B RAB3D RAB3GAP1 RAB3GAP2 RAB3IL1 RAB3IP RAB40B RAB40C RAB43 RAB4A RAB4B RAB5A RAB5B RAB5C RAB5IF RAB6A RAB7A RAB8A RAB8B RAB9A RABAC1 RABEP2 RABGAP1
RABGAP1L RABGEF1 RABGGTA RABL3 RAC1 RAC2 RAC3 RACGAP1 RACK1 RAD1 RAD17 RAD18 RAD21 RAD21L1 RAD23A RAD23B RAD50 RAD51 RAD51AP2 RAD51C RAD52 RAD54B RAD9A RAD9B RADIL
RADX RAE1 RAI1 RAI14 RALA RALB RALBP1 RALGAPA2 RALGDS RALY RAMAC RAN RANBP10 RANBP3 RANBP6 RANGAP1 RAP1GAP RAP1GDS1 RAP2A RAP2B RAP2C RAPGEF1 RAPGEF2 RAPGEF3 RAPGEF6
RAPH1 RARA RARG RARS1 RARS2 RASA2 RASA4 RASA4B RASAL1 RASGRF1 RASGRP2 RASGRP4 RASSF1 RASSF2 RASSF4 RASSF5 RASSF6 RASSF7 RASSF8 RB1 RB1CC1 RBBP4 RBBP5 RBBP6 RBBP7
RBBP8 RBCK1 RBFA RBFOX2 RBIS RBKS RBL1 RBM10 RBM12 RBM12B RBM14 RBM15 RBM15B RBM17 RBM22 RBM25 RBM27 RBM28 RBM3 RBM34 RBM39 RBM42 RBM47 RBM48 RBM4B
RBM5 RBM6 RBM7 RBM8A RBMS2 RBMX RBMXL1 RBPJ RBX1 RC3H1 RCAN1 RCBTB2 RCC1 RCCD1 RCHY1 RCN1 RCN2 RCOR1 RCOR3 RCSD1 RDH13 RDH14 RDX RECQL4 REEP3
REEP4 REEP5 REEP6 REL RELB RELCH RELL1 RELL2 RELN REM2 REN RENBP REPIN1 REPS2 RESF1 REST RETREG2 RETREG3 REV1 REV3L REXO2 REXO4 RFC1 RFC4 RFESD
RFK RFLNA RFNG RFT1 RFX1 RFX2 RFX3 RFX5 RFX7 RFXANK RGL1 RGL2 RGMB RGP1 RGS12 RGS14 RGS16 RGS9 RHBDD1 RHBDD2 RHBDD3 RHBDF2 RHCE RHEB RHOA
RHOB RHOBTB1 RHOBTB2 RHOBTB3 RHOC RHOF RHOG RHOH RHOT2 RHPN1 RIBC1 RIC1 RIC8A RIC8B RICTOR RIDA RIF1 RIGI RILP RILPL2 RIMKLB RIMOC1 RIN1 RIN3 RING1
RINT1 RIOX1 RIOX2 RIPK2 RIT1 RITA1 RLF RLIG1 RLIM RLN3 RMDN1 RMDN2 RMDN3 RMI1 RMI2 RMND1 RMND5A RNASE1 RNASE4 RNASEH2A RNASEH2B RNASEK RNASEK-C17orf49 RND1 RND2
RNF10 RNF103 RNF111 RNF112 RNF114 RNF121 RNF122 RNF126 RNF130 RNF135 RNF138 RNF139 RNF141 RNF144A RNF145 RNF152 RNF157 RNF166 RNF169 RNF185 RNF186 RNF187 RNF19A RNF2 RNF207
RNF214 RNF215 RNF216 RNF220 RNF24 RNF26 RNF31 RNF32 RNF40 RNF43 RNF44 RNF6 RNF7 RNF8 RNFT2 RNGTT RNMT RNPEP RNPEPL1 RNPS1 RO60 ROCK1 ROCK2 ROM1 ROMO1
ROR2 RORA RP2 RPA2 RPA3 RPAP1 RPAP2 RPE RPF1 RPGR RPGRIP1L RPH3AL RPIA RPL10A RPL13 RPL15 RPL18 RPL18A RPL19 RPL21 RPL22 RPL22L1 RPL23 RPL23A RPL24
RPL26 RPL27 RPL27A RPL28 RPL29 RPL3 RPL31 RPL32 RPL35 RPL35A RPL36 RPL36AL RPL37 RPL37A RPL38 RPL4 RPL41 RPL5 RPL6 RPL7A RPL7L1 RPLP2 RPN1 RPP21 RPP25L
RPP38 RPP40 RPRD1A RPRD2 RPRM RPS11 RPS14 RPS15A RPS17 RPS19 RPS19BP1 RPS2 RPS20 RPS21 RPS23 RPS24 RPS25 RPS26 RPS27A RPS27L RPS6KA1 RPS6KA2 RPS6KA4 RPS6KA5 RPS6KB2
RPS6KC1 RPS6KL1 RPS7 RPS9 RPTOR RPUSD2 RPUSD3 RPUSD4 RRAD RRAGA RRAGB RRAGC RRAS RRBP1 RREB1 RRP12 RRP7A RRP8 RSAD1 RSBN1 RSBN1L RSF1 RSL24D1 RSPH3 RSPO1
RSPRY1 RSRC1 RSRP1 RSU1 RTBDN RTEL1 RTEL1-TNFRSF6B RTF2 RTKN RTL6 RTL8A RTN3 RTN4 RTN4IP1 RTN4RL1 RTN4RL2 RTRAF RTTN RUBCN RUFY1 RUFY3 RUNDC1 RUNDC3A RUNX1 RUSC1
RUSC2 RUVBL1 RUVBL2 RWDD3 RWDD4 RXFP4 RXRA RXRB RYK S100A1 S100A10 S100A11 S100A13 S100A14 S100A16 S100A2 S100A4 S100B S100PBP S100Z S1PR5 SAC3D1 SACK1A SACK1F SACK1G
SACM1L SACS SAE1 SALL2 SAMD11 SAMD12 SAMD13 SAMD14 SAMD4B SAMD5 SAMM50 SAMTOR SAP130 SAP30 SAP30L SAPCD2 SARAF SARM1 SARNP SARS1 SARS2 SAT1 SAT2 SATB1 SATB2
SAXO1 SAXO2 SBDS SBF2 SBNO1 SBNO2 SCAF1 SCAF11 SCAMP1 SCAMP2 SCAMP3 SCAMP4 SCAMP5 SCAND1 SCAPER SCARB1 SCARB2 SCARF2 SCD SCFD1 SCG3 SCLY SCMH1 SCML2 SCN1B
SCN2B SCN4B SCN5A SCN7A SCN8A SCNM1 SCNN1A SCO2 SCP2 SCRIB SCRN3 SCRT1 SCUBE1 SCYL1 SCYL2 SCYL3 SDC1 SDCBP SDCBP2 SDCCAG8 SDE2 SDF4 SDHC SDK1 SDS
SEC13 SEC14L1 SEC14L2 SEC22A SEC22C SEC23A SEC23B SEC23IP SEC24B SEC24C SEC31A SEC61A1 SEC61A2 SEC61B SEC62 SEC63 SECISBP2 SECISBP2L SEH1L SEL1L SEL1L3 SELENBP1 SELENOF SELENOH SELENOI
SELENOK SELENOM SELENOO SELENOP SELPLG SEMA3A SEMA3B SEMA3C SEMA3F SEMA4B SEMA4C SEMA4D SEMA5B SEMA6C SEMA7A SENP1 SENP2 SENP3 SENP5 SENP6 SENP7 SEPHS1 SEPTIN11 SEPTIN2 SEPTIN3
SEPTIN4 SEPTIN5 SEPTIN7 SEPTIN8 SEPTIN9 SERAC1 SERBP1 SERF2 SERGEF SERHL2 SERINC3 SERINC4 SERINC5 SERP1 SERPINB1 SERPINB9 SERPINE2 SERPINH1 SERTAD2 SERTAD3 SERTAD4 SESN1 SESN2 SESN3 SESTD1
SET SETD1A SETD1B SETD2 SETD3 SETD5 SETDB1 SETMAR SETX SEZ6 SF1 SF3A1 SF3A2 SF3B1 SF3B2 SF3B4 SF3B5 SF3B6 SFI1 SFMBT1 SFN SFPQ SFR1 SFSWAP SFXN4
SFXN5 SGCE SGF29 SGIP1 SGK1 SGK2 SGMS1 SGO1 SGO2 SGPP1 SGSM1 SGSM2 SGSM3 SGTB SH2B1 SH2B2 SH2D2A SH2D3C SH2D5 SH2D6 SH2D7 SH3BGR SH3BGRL SH3BP2 SH3BP5L
SH3D19 SH3GL1 SH3GLB2 SH3KBP1 SH3PXD2B SH3RF2 SH3YL1 SHANK1 SHARPIN SHBG SHC1 SHC2 SHC4 SHCBP1 SHF SHISA5 SHISA8 SHKBP1 SHLD1 SHLD2 SHOC2 SHPRH SIAH2 SIDT2 SIGIRR
SIGLEC10 SIGLEC6 SIGMAR1 SIK2 SIK3 SIL1 SIM2 SIN3A SIN3B SINHCAF SIPA1L1 SIRAL1 SIRAL2 SIRT2 SIRT3 SIRT4 SIRT6 SIX5 SKA1 SKA2 SKIC2 SKIC8 SKIDA1 SKIL SKP2
SLAIN1 SLBP SLC10A3 SLC10A4 SLC10A7 SLC12A2 SLC12A4 SLC12A6 SLC12A9 SLC14A1 SLC15A4 SLC16A1 SLC16A3 SLC16A9 SLC17A5 SLC17A7 SLC18B1 SLC19A1 SLC1A3 SLC1A4 SLC1A5 SLC20A1 SLC22A11 SLC22A17 SLC22A23
SLC22A31 SLC22A4 SLC22A5 SLC23A1 SLC23A2 SLC24A1 SLC25A1 SLC25A10 SLC25A12 SLC25A15 SLC25A16 SLC25A17 SLC25A22 SLC25A23 SLC25A25 SLC25A27 SLC25A28 SLC25A29 SLC25A30 SLC25A33 SLC25A36 SLC25A4 SLC25A42 SLC25A44 SLC25A45
SLC25A5 SLC25A51 SLC25A53 SLC25A6 SLC26A1 SLC26A10P SLC26A11 SLC26A2 SLC26A6 SLC27A5 SLC27A6 SLC29A1 SLC29A2 SLC29A3 SLC2A1 SLC2A10 SLC2A11 SLC2A3 SLC2A4 SLC2A9 SLC30A1 SLC30A10 SLC30A3 SLC30A4 SLC30A5
SLC30A6 SLC30A7 SLC31A1 SLC33A1 SLC35A1 SLC35A4 SLC35B1 SLC35B2 SLC35B4 SLC35D2 SLC35E1 SLC35E4 SLC35F2 SLC35F5 SLC35F6 SLC35G1 SLC36A4 SLC37A3 SLC38A1 SLC38A10 SLC38A12 SLC38A2 SLC38A3 SLC38A5 SLC38A8
SLC38A9 SLC39A1 SLC39A10 SLC39A11 SLC39A13 SLC39A3 SLC39A4 SLC39A7 SLC39A9 SLC3A2 SLC40A1 SLC41A1 SLC41A3 SLC43A1 SLC44A1 SLC45A3 SLC45A4 SLC48A1 SLC49A4 SLC4A1 SLC4A1AP SLC4A2 SLC4A8 SLC52A2 SLC52A3
SLC5A2 SLC60A1 SLC66A1 SLC66A2 SLC66A3 SLC67A2 SLC68A1 SLC6A13 SLC6A19 SLC6A8 SLC6A9 SLC71A1 SLC71A3P SLC7A4 SLC7A5 SLC7A6 SLC7A7 SLC7A8 SLC8A2 SLC8B1 SLC9A1 SLC9A6 SLC9D1 SLCO2B1 SLCO4A1
SLF2 SLFN13 SLIT3 SLMAP SLU7 SLX4 SLX4IP SMAD3 SMAD4 SMAD5 SMAD6 SMAD7 SMAD9 SMAGP SMAP1 SMAP2 SMARCA2 SMARCA4 SMARCAD1 SMARCC2 SMARCD1 SMARCD2 SMARCD3 SMC1A SMC2
SMC5 SMCO4 SMCR8 SMG1 SMG5 SMG7 SMG9 SMIM10 SMIM10L1 SMIM10L2A SMIM10L2B SMIM14 SMIM15 SMIM20 SMIM29 SMIM7 SMIM8 SMNDC1 SMOX SMPD1 SMPD4 SMS SMTN SMU1 SMUG1
SMYD2 SMYD5 SNAP23 SNAP25 SNAP47 SNAPC3 SNAPC5 SNAPIN SNCG SND1 SNF8 SNN SNORC SNRK SNRNP200 SNRNP27 SNRNP70 SNRPA SNRPB SNRPD1 SNTB2 SNTG2 SNU13 SNUPN SNX1
SNX10 SNX15 SNX16 SNX17 SNX18 SNX2 SNX21 SNX22 SNX24 SNX25 SNX30 SNX33 SNX4 SNX5 SNX6 SNX8 SOCS2 SOCS3 SOCS4 SOCS5 SOCS7 SOD1 SOD2 SOHLH2 SORBS1
SORBS2 SORD SORT1 SOS1 SOS2 SOX13 SOX18 SOX2 SOX5 SOX6 SP1 SP2 SP4 SP5 SP6 SP7 SP8 SPACA6 SPACA9 SPAG1 SPAG16 SPAG17 SPAG4 SPAG5 SPAG7
SPAM1 SPARC SPAST SPATA1 SPATA12 SPATA13 SPATA20 SPATA24 SPATA4 SPATA6 SPATS2L SPC24 SPCS1 SPCS2 SPCS3 SPECC1 SPECC1L SPEG SPEN SPESP1 SPG21 SPG7 SPHK2 SPI1 SPIN3
SPINDOC SPINK4 SPIRE2 SPMAP2L SPN SPNS1 SPNS2 SPO11 SPOCD1 SPON1 SPOP SPOPL SPRED1 SPRED2 SPRING SPRY2 SPRY3 SPRY4 SPRYD3 SPRYD4 SPTAN1 SPTB SPTBN2 SPTBN4 SPTLC1
SPTSSA SPTY2D1 SQLE SQOR SQSTM1 SRCAP SRCIN1 SREBF1 SREBF2 SREK1 SREK1IP1 SRF SRFBP1 SRGAP3 SRI SRP14 SRP19 SRP54 SRP72 SRPK1 SRPRA SRR SRRD SRRM2 SRRM3
SRRT SRSF1 SRSF11 SRSF2 SRSF3 SRSF4 SRSF5 SRSF8 SRXN1 SS18 SS18L1 SS18L2 SSBP2 SSBP3 SSC4D SSH1 SSR1 SSR2 SSR4 SSRP1 SSTR5 ST13 ST20 ST3GAL2 ST3GAL4
ST3GAL5 ST6GAL1 ST7L STAG1 STAG2 STAG3 STAP2 STAR STARD4 STARD7 STARD9 STAT1 STAT2 STAT3 STAT6 STAU1 STC2 STEAP1 STIM1 STIM2 STING1 STIP1 STK10 STK11 STK11IP
STK16 STK17A STK17B STK24 STK25 STK26 STK32B STK32C STK35 STK38 STK4 STK40 STMN1 STMN3 STMP1 STN1 STOML1 STOML2 STON1 STOX1 STPG1 STPG2 STRADA STRADB STRIP2
STRN STRN3 STRN4 STT3B STX10 STX11 STX12 STX16 STX16-NPEPL1 STX17 STX1A STX1B STX4 STX5 STX6 STXBP1 STXBP2 STXBP3 STXBP4 STXBP5 STXBP5L STYX SUB1 SUCLA2 SUCO
SUGCT SUGT1 SULT1A1 SULT1A2 SULT1C2 SUMO1 SUMO2 SUN1 SUN2 SUOX SUPT16H SUPT20H SUPT3H SUPT4H1 SUPT7L SUPV3L1 SURF1 SURF2 SURF6 SUSD4 SUV39H2 SUZ12 SVIL SVIP SWT1
SYCE2 SYCN SYF2 SYK SYMPK SYN1 SYN2 SYNCRIP SYNDIG1L SYNGAP1 SYNGR1 SYNGR4 SYNJ1 SYNM SYNPO SYNRG SYP SYS1 SYS1-DBNDD2 SYT12 SYT3 SYT7 SYT8 SYTL1 SYTL2
SYTL3 SYTL5 SYVN1 SZRD1 SZT2 TAB1 TAB2 TAB3 TACC2 TACC3 TACO1 TADA1 TADA2B TAF1 TAF10 TAF11 TAF12 TAF13 TAF15 TAF1B TAF2 TAF4 TAF4B TAF6 TAF6L
TAF8 TAF9 TAF9B TAFA2 TAGLN2 TAL1 TALDO1 TAMALIN TANC1 TANGO2 TANGO6 TANK TAOK1 TAOK2 TAOK3 TAP1 TAPBPL TAPT1 TARBP1 TARBP2 TARDBP TARS1 TARS2 TARS3 TAS1R1
TAS2R14 TASOR2 TATDN3 TAX1BP1 TAX1BP3 TBC1D1 TBC1D10A TBC1D10B TBC1D10C TBC1D14 TBC1D16 TBC1D17 TBC1D19 TBC1D22B TBC1D23 TBC1D24 TBC1D2B TBC1D31 TBC1D4 TBC1D5 TBC1D8 TBC1D8B TBC1D9B TBCB TBCC
TBCCD1 TBCD TBCEL TBCK TBK1 TBL1X TBL1XR1 TBL3 TBP TBPL1 TBX1 TBX15 TBX18 TBX21 TBX3 TBX6 TBXA2R TCAF1 TCEA1 TCEA2 TCEAL8 TCEANC2 TCERG1 TCF15 TCF19
TCF3 TCF4 TCF7 TCF7L1 TCF7L2 TCFL5 TCIRG1 TCL1B TCOF1 TCP1 TCP11 TCP11L2 TCTA TCTN3 TDG TDH TDRD3 TDRD7 TDRKH TEAD2 TEAD4 TEC TECPR1 TECPR2 TECR
TEDC1 TEDC2 TEF TEKT2 TEKT3 TELO2 TENT2 TENT5A TENT5B TENT5C TEPSIN TERF2IP TESK1 TESK2 TESMIN TEX10 TEX14 TEX2 TEX261 TEX264 TEX38 TEX9 TFAM TFAP2A TFAP4
TFB1M TFB2M TFCP2 TFDP1 TFE3 TFEB TFPT TFRC TGFB1 TGFBR2 TGFBR3 TGIF1 TGIF2 TGIF2-RAB5IF TGS1 THADA THAP1 THAP10 THAP11 THAP12 THAP2 THAP6 THAP7 THAP8 THEM4
THEM6 THEMIS2 THG1L THOC5 THOC7 THOP1 THRA THRAP3 THSD4 THUMPD1 THUMPD2 THUMPD3 TIAL1 TICAM1 TICAM2 TIGD3 TIGD4 TIGD5 TIMCC TIMM21 TIMM22 TIMM29 TIMM44 TIMM50 TIMMDC1
TIMP1 TIMP2 TIMP3 TINF2 TIPARP TIPE1 TIPIN TIPRL TIRAP TJAP1 TJP2 TJP3 TK1 TK2 TKT TLCD1 TLCD2 TLCD5 TLE1 TLE4 TLE5 TLE6 TLK1 TLK2 TLN1
TLN2 TLNRD1 TLR5 TLX1 TM2D1 TM2D2 TM2D3 TM4SF19 TM4SF20 TM7SF3 TM9SF1 TM9SF4 TMA16 TMA7 TMBIM1 TMBIM4 TMBIM6 TMC4 TMC6 TMCC1 TMCC2 TMCC3 TMCO1 TMCO6 TMED1
TMED2 TMED3 TMED4 TMED5 TMED6 TMED7 TMED9 TMEFF1 TMEM100 TMEM101 TMEM102 TMEM106B TMEM11 TMEM115 TMEM116 TMEM120A TMEM120B TMEM121 TMEM123 TMEM126A TMEM127 TMEM129 TMEM130 TMEM132B TMEM135
TMEM138 TMEM140 TMEM143 TMEM144 TMEM147 TMEM14B TMEM14C TMEM150A TMEM158 TMEM161B TMEM164 TMEM167B TMEM169 TMEM179B TMEM18 TMEM181 TMEM182 TMEM184A TMEM184B TMEM185A TMEM185B TMEM186 TMEM187 TMEM192 TMEM198
TMEM205 TMEM208 TMEM209 TMEM217 TMEM218 TMEM219 TMEM221 TMEM222 TMEM223 TMEM229B TMEM233 TMEM237 TMEM238 TMEM243 TMEM245 TMEM25 TMEM253 TMEM254 TMEM255B TMEM256 TMEM256-PLSCR3 TMEM259 TMEM263 TMEM266 TMEM267
TMEM272 TMEM33 TMEM37 TMEM38A TMEM39A TMEM39B TMEM41A TMEM43 TMEM45A TMEM47 TMEM50B TMEM51 TMEM52 TMEM53 TMEM54 TMEM59 TMEM60 TMEM61 TMEM62 TMEM63B TMEM64 TMEM65 TMEM68 TMEM69 TMEM70
TMEM74 TMEM74B TMEM79 TMEM86A TMEM87A TMEM87B TMEM91 TMEM92 TMEM94 TMOD1 TMOD2 TMOD3 TMPPE TMPRSS3 TMPRSS4 TMSB10 TMSB15A TMSB15B TMSB4X TMT1A TMT1B TMTC4 TMUB1 TMUB2 TMX2
TNFAIP1 TNFAIP2 TNFAIP3 TNFRSF10B TNFRSF11A TNFRSF14 TNFRSF19 TNFRSF1A TNFRSF1B TNFRSF21 TNIK TNIP1 TNIP2 TNK2 TNKS TNNC2 TNNI3 TNNI3K TNPO1 TNPO2 TNPO3 TNRC18 TNRC6B TNRC6C TNS1
TNS2 TNS3 TNXB TOB2 TOGARAM1 TOM1L2 TOMM22 TOMM34 TOMM40 TOMM40L TOMM6 TOMM7 TOP1MT TOP2A TOP2B TOP3A TOP3B TOR4A TOX TOX4 TP53 TP53BP1 TP53I11 TP53I13 TP53I3
TP53INP2 TP53TG5 TPCN2 TPD52 TPD52L2 TPGS1 TPGS2 TPH2 TPI1 TPK1 TPM1 TPM3 TPM4 TPP1 TPP2 TPPP TPPP3 TPR TPRKB TPRN TPSAB1 TPSB2 TPSD1 TPST2 TPT1
TRA2B TRABD TRABD2A TRABD2B TRAF2 TRAF3 TRAF3IP3 TRAF4 TRAF7 TRAK1 TRAK2 TRAM1 TRAM2 TRAPPC1 TRAPPC11 TRAPPC14 TRAPPC2L TRAPPC3 TRAPPC4 TRAPPC6B TRAPPC8 TRAPPC9 TRBV30 TRDMT1 TREX1
TREX2 TRGV10 TRIAP1 TRIB1 TRIB2 TRIB3 TRIM11 TRIM13 TRIM16 TRIM2 TRIM24 TRIM25 TRIM28 TRIM3 TRIM31 TRIM32 TRIM35 TRIM36 TRIM38 TRIM39 TRIM40 TRIM41 TRIM44 TRIM45 TRIM47
TRIM56 TRIM59 TRIM6 TRIM6-TRIM34 TRIM62 TRIM67 TRIM69 TRIM8 TRIO TRIOBP TRIP12 TRIP4 TRIP6 TRMT1 TRMT10A TRMT10B TRMT1L TRMT2B TRMT44 TRMT61A TRMT61B TRMU TRNAU1AP TRNP1 TRNT1
TRPC3 TRPM4 TRPM7 TRPS1 TRPV3 TRUB2 TSC1 TSC2 TSC22D1 TSC22D2 TSC22D3 TSC22D4 TSEN15 TSEN34 TSEN54 TSFM TSGA10 TSHZ1 TSHZ3 TSLIG1 TSLIG3B TSLIG3C TSLP TSN TSNARE1
TSNAX TSNAX-DISC1 TSNAXIP1 TSPAN1 TSPAN10 TSPAN12 TSPAN13 TSPAN14 TSPAN15 TSPAN3 TSPAN31 TSPAN32 TSPAN5 TSPAN7 TSPAN8 TSPAN9 TSPO TSPOAP1 TSPYL4 TSR1 TSR3 TSSC4 TSSK3 TSSK6 TST
TSTD1 TTBK2 TTC1 TTC13 TTC14 TTC16 TTC17 TTC19 TTC21B TTC23 TTC27 TTC3 TTC31 TTC32 TTC33 TTC39A TTC5 TTC7A TTC8 TTC9B TTC9C TTL TTLL1 TTLL12 TTLL13
TTLL4 TTLL6 TTYH2 TTYH3 TUBA1A TUBA1B TUBA1C TUBA4A TUBB TUBB1 TUBB2A TUBB2B TUBB3 TUBB4A TUBG1 TUFM TULP2 TULP3 TULP4 TUSC3 TUT1 TUT4 TUT7 TWF1 TWNK
TXK TXN TXN2 TXNDC11 TXNDC17 TXNDC9 TXNIP TXNL1 TXNL4A TXNL4B TXNRD1 TXNRD2 TYK2 TYRO3 TYW1 TYW1B TYW3 TYW5 TZMP1 U2AF1L4 U2SURP UACA UAP1L1 UBA3 UBA52
UBA6 UBA7 UBALD1 UBAP1 UBAP2 UBAP2L UBASH3A UBB UBC UBE2B UBE2C UBE2D1 UBE2D2 UBE2D3 UBE2E1 UBE2E2 UBE2F UBE2F-SCLY UBE2G1 UBE2G2 UBE2H UBE2I UBE2J1 UBE2K UBE2L3
UBE2L6 UBE2M UBE2O UBE2Q1 UBE2Q2 UBE2Q2P16 UBE2R2 UBE2S UBE2V1 UBE2W UBE2Z UBE3A UBE3B UBE4A UBE4B UBFD1 UBIAD1 UBL3 UBL4A UBL7 UBOX5 UBQLN1 UBQLN4 UBR2 UBR3
UBR4 UBR5 UBTD2 UBTF UBXN10 UBXN11 UBXN2A UBXN2B UBXN4 UBXN6 UBXN7 UCHL5 UCKL1 UCP2 UEVLD UFC1 UFD1 UFM1 UFSP1 UFSP2 UGDH UGGT1 UGGT2 UGP2 UGT8
UHMK1 UHRF1 UIMC1 ULBP2 ULK3 ULK4 UMAD1 UNC119B UNC13A UNC13B UNC13D UNC45A UNC50 UNC5A UNC5B UNC93B1 UNG UNKL UPF2 UPF3A UPK3BL1 UPP1 UQCC1 UQCC4 UQCC5
UQCC6 UQCR10 UQCR11 UQCRC2 URB1 URB2 URGCP URI1 URM1 UROD USB1 USE1 USF1 USF2 USF3 USH1G USO1 USP11 USP15 USP16 USP19 USP2 USP21 USP22 USP25
USP27X USP28 USP3 USP30 USP31 USP32 USP33 USP34 USP35 USP36 USP37 USP38 USP39 USP40 USP42 USP43 USP44 USP45 USP46 USP48 USP53 USP54 USP6NL USP8 USP9X
USPL1 UST UTP11 UTP14A UTP18 UTP20 UTP25 UTP3 UTP4 UTP6 UVSSA UXS1 VAC14 VAMP1 VAMP3 VAMP4 VAMP7 VAMP8 VAPA VARS2 VASH2 VASN VASP VAT1 VCF2
VCL VCPIP1 VCPKMT VDAC2 VEGFA VEZF1 VEZT VGF VGLL3 VGLL4 VIL1 VILL VIM VIPAS39 VIRMA VKORC1 VMA22 VMAC VMP1 VPS11 VPS13A VPS13B VPS13C VPS18 VPS25
VPS26C VPS28 VPS29 VPS33A VPS35 VPS35L VPS37B VPS37D VPS45 VPS51 VPS53 VPS72 VPS8 VRK1 VRK2 VRK3 VSIG10 VSIR VSNL1 VTA1 VTN VWA5A VWA5B1 VWA5B2 VWA7
VWA8 WAC WARS1 WAS WASF1 WASF2 WASF3 WASHC4 WASL WBP11 WBP1L WBP2 WBP4 WDCP WDFY1 WDFY2 WDHD1 WDPCP WDR11 WDR12 WDR13 WDR18 WDR19 WDR20 WDR24
WDR25 WDR27 WDR31 WDR33 WDR35 WDR37 WDR41 WDR43 WDR45 WDR46 WDR47 WDR48 WDR5 WDR54 WDR55 WDR59 WDR5B WDR62 WDR64 WDR7 WDR70 WDR72 WDR73 WDR75 WDR81
WDR90 WDSUB1 WDTC1 WEE1 WFS1 WHR1 WHRN WIPF1 WIPI2 WIZ WNK1 WNK4 WNT1 WNT10A WNT11 WNT2B WNT9A WNT9B WRAP53 WRNIP1 WSB1 WSB2 WT1 WTAP WWOX
WWTR1 XK XKR6 XKR9 XPNPEP1 XPNPEP3 XPO1 XPO6 XPR1 XRCC1 XRCC2 XRCC3 XRCC6 XRN1 XRRA1 XTBD1 XXYLT1 XYLT1 YAE1 YAP1 YARS1 YARS2 YBEY YBX3 YES1
YIF1A YIF1B YIPF1 YIPF2 YIPF3 YIPF7 YJU2 YJU2B YKT6 YME1L1 YOD1 YPEL2 YPEL4 YPEL5 YRDC YTHDC1 YTHDF1 YTHDF2 YWHAB YWHAG YWHAQ YWHAZ YY1 ZBED11 ZBED3
ZBED6 ZBED8L ZBTB1 ZBTB10 ZBTB11 ZBTB12 ZBTB17 ZBTB18 ZBTB20 ZBTB22 ZBTB24 ZBTB25 ZBTB3 ZBTB34 ZBTB35 ZBTB37 ZBTB39 ZBTB4 ZBTB40 ZBTB41 ZBTB42 ZBTB43 ZBTB45 ZBTB47 ZBTB5
ZBTB6 ZBTB7A ZBTB7B ZBTB9 ZC2HC1C ZC3H10 ZC3H11A ZC3H12A ZC3H14 ZC3H15 ZC3H18 ZC3H3 ZC3H4 ZC3H7A ZC3H7B ZCCHC10 ZCCHC12 ZCCHC14 ZCCHC2 ZCCHC4 ZCCHC7 ZCCHC8 ZCWPW1 ZDHHC1 ZDHHC12
ZDHHC14 ZDHHC17 ZDHHC2 ZDHHC20 ZDHHC3 ZDHHC4 ZDHHC5 ZEB1 ZER1 ZFAND1 ZFAND2B ZFAND3 ZFAND4 ZFAND5 ZFAND6 ZFAT ZFC3H1 ZFP14 ZFP30 ZFP36 ZFP36L1 ZFP36L2 ZFP62 ZFP69 ZFP69B
ZFP90 ZFPL1 ZFPM2 ZFTRAF1 ZFY ZFYVE1 ZFYVE16 ZFYVE21 ZFYVE26 ZFYVE28 ZGLP1 ZGPAT ZGRF1 ZHX1 ZHX1-C8orf76 ZHX3 ZIC2 ZKSCAN2 ZKSCAN3 ZKSCAN5 ZMAT2 ZMAT3 ZMAT5 ZMIZ2 ZMPSTE24
ZMYM1 ZMYM2 ZMYM3 ZMYM4 ZMYM5 ZMYM6 ZMYND10 ZMYND19 ZNF10 ZNF100 ZNF106 ZNF133 ZNF138 ZNF142 ZNF146 ZNF148 ZNF16 ZNF160 ZNF17 ZNF177 ZNF180 ZNF184 ZNF185 ZNF189 ZNF197
ZNF20 ZNF200 ZNF202 ZNF205 ZNF211 ZNF214 ZNF215 ZNF217 ZNF219 ZNF221 ZNF223 ZNF236 ZNF24 ZNF248 ZNF25 ZNF251 ZNF254 ZNF260 ZNF263 ZNF267 ZNF275 ZNF277 ZNF28 ZNF280A ZNF280C
ZNF280D ZNF281 ZNF282 ZNF284 ZNF286A ZNF287 ZNF292 ZNF296 ZNF3 ZNF304 ZNF316 ZNF318 ZNF319 ZNF321P ZNF322 ZNF326 ZNF329 ZNF331 ZNF335 ZNF34 ZNF343 ZNF345 ZNF346 ZNF347 ZNF367
ZNF384 ZNF385A ZNF394 ZNF395 ZNF397 ZNF408 ZNF410 ZNF416 ZNF417 ZNF426 ZNF428 ZNF436 ZNF438 ZNF441 ZNF442 ZNF444 ZNF445 ZNF446 ZNF451 ZNF473 ZNF48 ZNF480 ZNF503 ZNF510 ZNF512
ZNF513 ZNF514 ZNF516 ZNF517 ZNF518A ZNF524 ZNF526 ZNF527 ZNF528 ZNF530 ZNF548 ZNF565 ZNF567 ZNF569 ZNF57 ZNF570 ZNF572 ZNF574 ZNF578 ZNF579 ZNF581 ZNF584 ZNF593 ZNF594 ZNF596
ZNF607 ZNF608 ZNF616 ZNF618 ZNF620 ZNF621 ZNF622 ZNF627 ZNF628 ZNF639 ZNF641 ZNF644 ZNF649 ZNF652 ZNF653 ZNF654 ZNF655 ZNF658 ZNF660 ZNF664 ZNF665 ZNF668 ZNF670 ZNF670-ZNF695 ZNF671
ZNF672 ZNF674 ZNF687 ZNF688 ZNF689 ZNF691 ZNF692 ZNF696 ZNF699 ZNF70 ZNF706 ZNF710 ZNF711 ZNF726 ZNF736 ZNF740 ZNF746 ZNF747 ZNF765 ZNF768 ZNF774 ZNF775 ZNF778 ZNF784 ZNF785
ZNF786 ZNF787 ZNF79 ZNF790 ZNF792 ZNF799 ZNF8 ZNF800 ZNF813 ZNF816 ZNF821 ZNF823 ZNF83 ZNF836 ZNF837 ZNF839 ZNF84 ZNF843 ZNF845 ZNF860 ZNF862 ZNF875 ZNF888 ZNHIT2 ZNHIT6
ZNRD2 ZNRF1 ZNRF2 ZP3 ZRANB2 ZRANB3 ZSCAN10 ZSCAN12 ZSCAN2 ZSCAN20 ZSCAN21 ZSCAN30 ZSCAN31 ZSCAN5A ZSCAN9 ZSWIM3 ZSWIM4 ZSWIM7 ZSWIM9 ZWILCH ZXDC ZYG11B ZYX
